Organism: Saccharomyces cerevisiae S288C
Source: Gene Ontology annotations
Aspect: molecular function
Evidence codes: IBA biological aspect of ancestor; IDA direct assay

Genes annotated directly (2):
- OAC1 (Oac1p): enables, IDA PMID:10428783
- DIC1 (Dic1p): enables, IBA

GO term: oxaloacetate transmembrane transporter activity
Enables the transfer of oxaloacetate, the anion of oxobutanedioic acid, from one side of a membrane to the other.
Identifier: GO:0015131
Parent terms: is a C4-dicarboxylate transmembrane transporter activity
